BMAL1 (basic helix-loop-helix ARNT like 1) (part 4 of 6)
Homo sapiens, GTRD 20.06

Method: at least one ChIP-seq meta-cluster of the factor in the promoter, -1000 to +100 bp from the transcription start site

Bound genes, continued:
HDDC3, KLRK1, ENSG00000281332, ENSG00000224277, RARA, NCK2, ZBTB21, BANF1, ATG10, AC134043.2, HARS2, NT5DC1, GUCY2C, LINC02323, CCDC169, SSU72, ENSG00000272741, ENSG00000264920, ENSG00000262633, TMEM179B, PLEKHA1, ZNFX1, NBPF12, MTHFD2L, GINS2,
DUS1L, GCFC2, PLA2G15, RNVU1-2A, EIF2B1, MIR4522, ENSG00000259059, ENSG00000225138, LOC642361, SYDE1, NOL4L, TP53BP1, ENSG00000231154, MORC2-AS1, DGAT1, RAB40B, BNC1, MMRN2, KRTAP9-6, EZH2, NUTM1, PRR16, HERC6, TMEM229B, PORCN-DT,
GM2A, CXorf38, AFTPH, MAP2K5, ENSG00000267140, NLRP3, ENSG00000250343, LINC02018, IFT46, AL360182.2, AC103724.3, CFAP144, MED10, CDKN1C, ZFP91, MDH2, AC245052.1, PHLDA2, ATL2, AGPAT2, AL513211.1, GJC1, TLCD5, SPESP1, MTCP1,
ENSG00000261242, ENSG00000176933, ILDR2, GLUD2, EDIL3-DT, RPGR, MYO1E, PSME3IP1, GAR1, HADHA, SYCE1L, ARMC1, RASD2, SYNJ2, L3HYPDH, NLGN3, CSNK2A2, NDFIP2, HYDIN, ENSG00000277340, VDAC3, SMUG1, MED18, ADGRE3, AP002433.1,
MAN1B1, ENSG00000272172, DUSP11, ENSG00000256825, ENSG00000279691, PLAAT1, ENSG00000240790, SNORA66, ZNF512B, AC018552.3, GGA3, SAMD4A, GTF3C6, PTTG1IP, ADRM1, ENSG00000253819, AL139161.1, MEX3B, CACNG8, FBXO27, ENSG00000272693, ENSG00000230879, EVI5L, NAA20, AL451085.1,
AC091212.1, IGLCOR22-2, LINC01553, MED9, AC024884.2, TAF13, MED6, ENSG00000233644, RMDN1, SEC13, NEIL1, ABT1, RNVU1-21, ENSG00000253981, AC139530.1, GDI2, TFRC, GBA1LP, MIB1, MFN1, IMMP2L, STX16, ENSG00000251151, TCF7L2, ZNF496,
SCARA3, NUP107, NOD2, BAG6, MIR3147HG, GOLGA7B, LINC01011, CYP3A51P, LRRC3-DT, RALGDS, TMEM200C, ENSG00000260992, POFUT2, SURF2, LY6G5C, RPL32P20, CCNO-DT, ENSG00000227492, LOC101927702, YIPF1, TNPO1, APIP, NAMPT-AS1, UFD1-AS1, DNAJB12,
AP001160.3, AFF4, LILRB3, RIMKLB, SLC22A31, KCNH5, SLC25A16, CHRNB4, AACS, UBE2E2, POMT2, ENSG00000264876, SCARF2, DACT3, NYAP1, LTBP1, CXorf65, FUBP3, LRRC20, MAN2C1, FAM219A, RNA5SP21, CTTN, MIR150, ENSG00000274430,
RUNDC1, FBXO4, SHC1, TF, PAK3, DIS3L2, SAG, CEND1, ENSG00000184220, AC100793.2, EEFSEC, TRAPPC11, ENSG00000271129, SREBF2, GPX7, JMJD1C, MLX, DSTN, CAAP1, ENSG00000270069, BBS1, ADIG, GPR157, TIMM17B, EAF2,
AGO1, NCAPH2, ENDOU, PASK, ALG5, YIF1A, UBXN2A, ZDHHC4, LOC124901409, TTL, GANC, CYP26B1, FAM240B, RASA4B, RBM17, APTX, ATXN7L2, NWD2, GDNF, ENSG00000259717, ZNF778-DT, MT-TE, OAS3, CD58, UBE2D1,
FAM86C2P, USP30, CXXC1, AIDA, SNORD26, ST6GALNAC4, ENSG00000225675, UTP18, ENSG00000260657, FGFBP3, RGS7, ENSG00000213601, GSS, SPC25, RBM27, YAP1, REEP6, IFT38, ZNF891, ENSG00000267245, GJC3, ENO3, SLC7A2, ENSG00000244490, HNRNPM,
DDX50, MBD5, PJA2, LAMB1, SNED1, BRMS1, MIR1258, SMIM10L2A, ZNF578, SIRPA, UBE2A, ANKRD31, KIF18A, HMCN1, CROCCP2, ENSG00000225205, ATAD5, OLFML3, NCOR2, TMEM131L, ZNF571, CYP20A1, TMEM143, MIR9-1HG, ENSG00000223503,
MAD2L2, SUPT5H, ENSG00000271400, LSM7, AMDHD1, PLIN1, OSBPL6, MAP3K7CL, CBX2, ADGRV1, CCDC59, MAF1, CRAT, DORIP1, ENSG00000273129, WDR54, LOC124904701, TMEM208, RINL, TMEM168, C1orf74, CEP41, TXLNB, AC064874.1, SORBS1,
FLVCR1, GEMIN5, C6orf52, AL158152.2, WDR81, AKIRIN2, PKNOX1, LINC03143, SGTB, MAK, CNNM4, AC135166.1, RNF8, NKX3-1, CHCHD6, ENSG00000253929, FYCO1, AC061961.1, XRCC4, ZFYVE27, AC011990.1, ABCC4, ENSG00000197182, AC104564.4, RIDA,
C1orf53, PRMT3, CRYZL1, ENSG00000272192, ENSG00000274086, NPRL3, MYO1G, CMTM3, RPL37A-DT, FBXO3, RNU7-27P, CELF4, SFR1, PSMD7, ENSG00000283010, ARHGEF2, HIF1AN, BMP1, RNU7-134P, NUP205, SPATS2, USP27X, LINC01664, HAUS3, TAF1D,
EML1, UFSP2, RNF150, PALD1, RAB12, ENSG00000249898, INTS6, TNFAIP3, FGF9, CDC25A, PSMC6, LINC01906, PLEKHO2, MIR4656, AL136090.1, AP005329.3, SLC25A4, RN7SL454P, ZBTB9, RPS27L, ZNF25-DT, HPSE, ENSG00000228293, ATP6V0E1, SCARB2,
DPP4, LRRC47, PDPK1, RORB, EIF3H, SNORD33, HSD17B3, ERG28, GNS, NKAIN1, TRPM1, ELMOD3, ADGRE2, PPM1K, ENSG00000259869, SFMBT1, TTLL4, SNORD1C, PABIR1, DNER, HS1BP3, EOLA1-DT, LINC00665, TOP6BL, LOC124904795,
SNRPN, PLTP, ZNF423, HOXA3, IMPG1, ENSG00000219565, CFAP45, SUPT16H, FTSJ1, FBRS, CENPS-CORT, RNF111, LINC02482, DDX56, PTEN, TRIM31, DIS3, INO80E, GFER, MEF2A, ZFP90, PPP2CA, DNAAF3, PSMD11, SERINC1,
LOC124900414, TMOD1, SEMA6B, BTD, MSRB2, IL36RN, TM4SF19-AS1, AC011676.1, AC128709.1, PIGF, CENPB, ARHGAP31-AS1, TRMT5, AC073842.2, NDRG4, CSRP1-AS1, TRERF1, ENSG00000254952, RNASEK, ENSG00000268400, ERN1, UBAP2, ENSG00000230641, ENSG00000175170, ENSG00000248127,
ENSG00000273596, TMEM175, NDUFS7, MAST2, DOC2B, SOX2, TIGAR, AC010632.2, LMAN1, PYURF, RAB4A-AS1, AP003900.1, GUCY1A1, GNPTG, LAMP1, RND2, FUBP1, DNAH7, MDGA1, AC011815.1, ENSG00000283189, LINC01003, RUSF1, ENPP1, SLC29A1,
UNC93B1, AC003965.2, CYCS, AL358115.1, ENSG00000254791, RNF149, RALA, SURF1, SNORA78, IDI1, LOC101928196, INO80, LIN28B-AS1, ITFG2, NR1H4, ENSG00000267348, ZC3H8, MTREX, ARHGAP22, WNT10A, AP003174.1, SLC15A3, SAP30L-AS1, MAP2K5-DT, ATP8A2,
PTBP3, OGFRL1, RNU1-146P, ATP6V0A1, RARB, ANAPC5, ATP6V0D1, ACADS, MRM1, AC005759.1, FAM161A, ENSG00000227710, SOX12, SALL3, CYFIP2, ACTN1, KRTCAP3, LNCOC1, CAMK2B, FBXL2, ACTR1A, LINC01547, ZNF784, SH3GL1, AL357314.1,
ACER1, C17orf67, SNUPN, FBXL18, ENSG00000226535, WNT6, KIF23-AS1, ENSG00000234494, RPL5, TCEA1, GALNT6, FAH, SLC4A11, GNB2, PPARA, NCKAP5-AS2, ZSWIM2, STAU1, AC024575.1, GSDME, TBCEL, ZFP36L2, ENSG00000223653, CEP192, ENSG00000271918,
HIBCH, ZNF503, KCNH6, LOC100131496, MAPDA, ALG2, EIF3J-DT, AC120498.9, ZNF414, AL596094.1, ENSG00000259164, ZNF845, NIPAL1, FBXO11, ZFAND1, ARMCX6, ACVR1B, ZNF277, AC127459.1, ARHGEF1, SLIRP, ENSG00000241622, ZNF56P, COMMD9, CCDC32,
CCNE2, NFE4, LPCAT3, RPS6KL1, DEXI, CSE1L, CHD1L, SNX11, CD300A, MAN2B2, RPS15A, ENSG00000280225, LOC124900228, AL390816.2, ENSG00000266673, ENSG00000246263, EPOR, LZTR1, LOC124905119, ENSG00000176043, ENSG00000267228, ZKSCAN2, GARIN5A, B4GAT1, VDAC1,
FLJ30679, USP33, ENSG00000261067, CEP250, NT5E, COX17, ACO2, ENSG00000243402, HELZ2, ZMYND19, ENSG00000272679, LOC101927687, LOC100533629, ENSG00000159216, BSG, ENSG00000112541, USP38-DT, ZNF580, VPS16, GPSM1, SLC3A2, LGR5, DNAI2, RFX5, SDHAF1,
ETFDH, CMTR2, DEPDC4, ENSG00000214077, TTC17, SLC45A2, AC004839.2, ENSG00000268643, NAB1P1, RYK, TRIM24, MROH1, RF02164, TMEM150A, ENSG00000144455, CIZ1, RIOK3, DPAGT1, MSN, DCAF1, DAZAP2, AL031710.2, FN3KRP, LMO7, NRG1,
COXFA4L3, YOD1, NPAS3, GPN2, CTDP1-DT, AC004052.1, AP001267.2, ARHGDIB, BTNL8, ZNF267, TDP2, ATP5MK, SELENOV, AC084262.1, ENSG00000274322, PFKM, GALT, ZSCAN2, TSNAX-DISC1, ATP6V0A2, UCHL5, TMEM185A, MRPL58, RAD52, MIEF1,
ENSG00000230695, ROMO1, RPIA, RWDD1, SEPHS2, CBX3, ESCO2, DAGLA, NDUFA3, ATP5MJ, PCSK1, RAP1GDS1, UBE2S, CIAO2A, MDM2, CTSH, CCNO, ARPC4, CERCAM, IER5, AC093904.1, ENSG00000232352, NXPH2, ACE, LEMD3,
KIAA1755, LINC02872, JUP, STK16, SCARB1, HIPK1-AS1, SUGT1P4-STRA6LP, HEIH, ENSG00000253618, RPS23, CR1, STARD10, SHMT1, PTPRH, ENSG00000213513, SSR1, NAA38, INF2, ENSG00000259080, FAM149B1, AC005779.2, MCOLN3, NECTIN2, CERS4, ENSG00000259347,
RNF166, PRPF40B, SBF2, DDX52, BDNF, ZKSCAN1, AHSA2P, RPA3, PRKCD, ELOA-AS1, C11orf68, IFT88, ERCC8, CCDC34, SH2D6, NUDT4, ANKRD54, GPR55, AL137026.1, CHMP4B, PPATP1, GRK5, UHMK1, EMILIN2, C19orf25,
PBK, ENSG00000272556, GOLGA1, RHBDD2, LRRC34, PET100, PCNX3, ENSG00000249319, RHOT1, ASTN1, CALM3, MARCHF4, MT-ND4, LRRC23, SON, TMLHE, MCL1, LONRF2, TMED4, ENSG00000283151, TADA2A, IRAG1-AS1, AC063976.1, EIF2AK4, DRC11,
AL590787.1, ENSG00000249740, MAP2, MACIR, HAUS7, DTX3L, VASP, PRDX6, ENSG00000228340, ITGB2-AS1, PHF7, RNFT1, NUP93, HUS1, B3GNT4, VSTM2L, ENSG00000249013, ZDHHC3, RPL31, DUSP2, TXNDC9, GPHN, WNT16, GORASP1, CDC20,
SOCS3, DYNC1I2, BPTF, ZNF292, SC5D, ZNF598, SLC35A5, TBX6, RBM14, AC091271.1, ENSG00000213999, ECEL1P2, PDE4D, ENSG00000255507, TRIT1, LRIG1, ZNF669, GFOD3P, CXCL16, MLEC, PTGES3L, PDCL2, PRSS16, EGR1, LCN8,
MTCL1, SRA1, AAGAB, DNAJC2, AC044849.1, ABHD14A, GARIN2, MPDZ, CYP4F22, ENSG00000257360, POLB, SLC39A3, SLC25A33, ENSG00000225513, HEMK1, ADGRF3, BMP2K, IRF5, MICU3, ENSG00000261886, MAFA, SLC45A3, TAF2, ICAM3, SLC25A14,
ENSG00000269590, KIAA1614, ANO3, MSI1, ENSG00000226604, ENSG00000254966, CYB5R5, SNORD2, C18orf54, PKN1, EYA4, GLO1, VEGFB, LINC02078, LOC124901526, BACH1-IT3, MRPL33, POU6F1, ZNF554, ATP13A3, TLCD3B, ENSG00000258633, DENND3-AS1, AC103702.1, YRDC,
XRCC6, INSR, ENSG00000182057, AC027307.3, CENATAC, FAM131A, TMEM107, MIEF2, ANO2, PIK3R2, ENSG00000268858, ZMYM6, PRRC2C, CSNK2B, PRDX2, FHL2, TCEAL3, KIFBP, ART4, MCCC1, TSLIG1, APP-DT, ENSG00000244649, MLYCD, SIGLEC15,
SMCO4, LOC101929609, TMEM243, ARHGEF10L, MINK1, SEC14L1, RPL35, FAM221B, AC087623.2, MYH7, ENSG00000183148, AC010223.1, KBTBD2, VPS37A, AC243547.2, CNOT4, RBM19, MFN2, WDR86-AS1, PRDM11, MIR219B, RNF168, ENSG00000259424, MTMR10, SNORD60,
CHST1, ENSG00000258790, MIGA1, ATL3, RPL37P15, ENSG00000263682, CLPB, GAREM2, GMEB2, HIPK2, DDAH2, TEN1, MAGI2-AS3, CPQ, CGREF1, WHR1, THOC1, PNP, DNAJC8, PTHLH, MIR6798, TIMP2, GRPEL2, STIM2-AS1, MCM6,
ENSG00000226427, SRRM2-AS1, WASL, PLA2G4E-AS1, ZSCAN25, COQ10A, ADCY4, LSR, ENSG00000283299, BEND3P2, LGALS8, MRPS24, METAP2, P3H4, JPT2, TOX4, PRICKLE1, HDX, AC017100.1, NDC80, AC003991.1, ENSG00000255198, ST6GAL2, BFSP1, BBS7-DT,
ENSG00000226040, C18orf15, CROCCP3, LINC00654, HOXA5, B4GALNT4, TMEM147, ENSG00000238188, FSD1L, LKAAEAR1, CTAGE7P, ATP2B1, UBE2D2, FKBP1A, STXBP5-AS1, RAB33B, GPC5, ADAMTS2, SPECC1-DT, ENSG00000271013, AC095057.2, DDX55, ENSG00000271040, AC012150.1, KIF1B,
CDC42EP4, MMAB, ENSG00000271991, DHX33, TMEM147-AS1, CHMP4A, PIP4K2A, UTS2B, RPS29, GGCT, PHLDA3, HAUS2, OGFOD1, SRBD1, MT-CO2, EPB42, MELTF, ENSG00000263709, C1GALT1, HSPG2, TPP2, FOXN4, ZBTB12, MIR3127, AC242426.3,
ENSG00000063587, ABRAXAS1, NID1, INTS11, ANKRD20A3P, ENSG00000253172, ENSG00000266929, ENSG00000263252, S100A1, SRSF8, TCP1, ST13, ENSG00000267477, ENSG00000183514, CYP2F1, FER, GLUD1, DUSP1, AC015917.2, MAL, RASSF3-AS1, WIPI2, SLC20A1, ENSG00000249557, FCGRT,
AL136131.2, SGO1, LRRC51, NHLRC3, ENSG00000275157, ARHGAP32, RNH1, RPL7AP77, MRPL2, ENSG00000258989, EMP1, ERP44, NOVA1-DT, ENSG00000253917, ULBP3, SOX2-OT, STC2, ENSG00000273004, CCNG2, RPL36AL, COQ4, DOCK1, PARVG, ENSG00000261220, GPR158-AS1,
BTG1, F13A1, AL035420.3, NSD2, CTAGE12P, ENSG00000269388, LDLRAP1, L2HGDH, OPRM1, GJB3, FRA10AC1, PLAGL2, NAA80, SORD, ROBO4, RCAN2, PDXK, ENSG00000279901, ITIH3, C2orf15, BICD2, MIDN, DRD1, ABCD3, TEP1,
MPI, XPOTP1, CYP46A1, LINC01730, ENSG00000264914, RYR2, MTCH1, PHYHIPL, DAAM1, EFCAB10, ABCA15P, VOPP1, AP5B1, ENSG00000237861, KIAA1671-AS1, MIR5188, STUM, RBM14-RBM4, TRIM46, IL12A-AS1, DMC1, ACTR2, ENSG00000255234, SYNC, KDM4D,
PISD, HACD3, COL18A1-AS1, LINC02098, OTUD1, DUSP18, PARGP1, SYP, RTL10, AKR7A2, CCDC144CP, SPACA6, LAD1, GSTA4, LINC00028, EIF2A, P2RX4, AC008735.2, MORF4L1, RNF213, POLE, RBCK1, AC010198.1, TRCR1, LINC00471,
ICE2, IRF2, STX12, ATP1A1-AS1, ARL4C, SYTL2, LINC01444, DPH6-DT, WASHC2A, TTC28-AS1, LINC02762, UBE2O, ARFIP1, NAP1L4, NOM1, CREBRF, ENSG00000216519, ENSG00000268790, PDE1C, ANO4, TNNC1, ENSG00000213078, ENSG00000228327, ANKRD13A, LYRM4,
PIAS3, SOFU1, TSC22D2, MRAP2, OGA, ARSK, AC026471.1, LINC00466, GPN1, ENSG00000283580, MIR615, LINC01435, SCML2, PRR14, KCNH7, CKAP2L, NUDT16L1, ENSG00000231032, ENSG00000235181, ATP6V1C1, CEP83-DT, AC008063.2, SLC41A2, FOXI1, RUNX1T1,
MAPKBP1, ZDHHC20, ZNF750, GPAA1, MYL12-AS1, APEX2, PLPPR5, AGK, WFS1, ZFP1, LMLN, ENSG00000220804, RPL7AP31, GNAS, HDHD2, KRTAP19-6, DNAAF4-CCPG1, LRRC28, PGLS-DT, SMASR, CCM2L, CIB2, ELANE, SLC2A5, DBP,
EML6, TJP2, AC135782.3, MRPS16, AC005342.1, ESAM-AS1, PEG13, PIK3R3, ENSG00000245552, ENSG00000274605, PRKAG2, ENSG00000166984, PLAG1, HACL2, PPP2R3B, DTX1, SYS1-DBNDD2, PHKG2, MANSC1, TM2D2, RAB4B, ENSG00000004866, AL671710.1, ENSG00000230530, LOC102724087,
PDCD6IPP2, HSPA12A, ENSG00000180105, ENSG00000278050, CDCA7, PAFAH1B3, IGFL4, EEF1AKMT3, ENSG00000272502, ENSG00000272933, CAV3, NDUFB9, CYB5R2, JAG1, ENSG00000251334, PODN, LINC03021, C1GALT1P3, NRAS, RRP1, ETV6, ANKHD1-DT, IQSEC1, PFKP, RNA5SP94,
USP34-DT, DOCK4, ENSG00000249679, ISCA1, ARHGEF2-AS2, DHRS4L2, B4GALT6, LINC02028, MALRD1-AS1, RPRD2, EPN2, CDC42EP1, SELENOS, RNU6-7, AC136475.4, PPTC7, RN7SL653P, GTF2A1, ERMAP, SELENON, DENND2A, PCBD1, AP2A1, NOL11, TMEM38A,
MRPS28, AASDH, UCHL3, MAP3K5-AS1, PGP, ZFP36L1, PSORS1C1, TMEM198, METTL8, DENND4C, KCNS2, TIMP3, LOC105370947, ZNF524, WDR87, EXOSC2, AC025287.2, AL136172.1, ARVCF, NFKBIE, ENSG00000232486, EMID1, P3H1, AGAP1, TAGAP-AS1,
LINC00708, OAT, CYP11B2, GLYCTK, MED29, DDX17, ENSG00000258623, ENSG00000280040, ERRFI1, MTCL2, PDP2, BOP1, TMEM219, TNS1, PEX14, PPP4C, ENSG00000228201, AC008667.3, TMEM74, PXMP2, ENSG00000228966, SNX17, PINX1, AC073263.2, LARP1,
FAM193B, MYH9-DT, ANKMY2, PIGQ, RNF24, AL163974.1, RALGAPB, WASHC2C, LIMA1, METTL4, SYN2, UBE3A, CACNG5, ENSG00000217805, MAL2, TM7SF3, ARHGAP29-AS1, GNA12, UGP2, LOC101928053, ZBED6, TICAM1, NLRX1, TMC8, EZR,
RAET1K, DISP2, MIR1180, HERC4, PRRC2B, AC009163.7, KANSL3, ZNF165, G3BP1, ENSG00000227014, GPBP1L1, GAPDH, GNPAT, AL138899.1, TMEM154, C6orf58, RHBDF1, FAM234A, EOLA1, DOCK7-DT, SEMA3A, NUDCD3, LNC-LBCS, LINC00973, CRABP1,
TBC1D23, ISYNA1, HINFP, CRISPLD1, SNX2P1, BEND6, CCND3, CCDC3, BET1L, TOR1AIP1, H6PD, ENSG00000256030, HSP90AB1, FAT4, DIS3L-AS1, MAU2, PRMT2IP, EPHB3, LINC01623, EP400, RAB7A, NAPEPLD, CA12, DDX54, IFT80,
EIF4A1, DLGAP2, S100PBP, FASTKD4, ZNF48, YJU2B, ENSG00000249494, CFAP263, TRMT1L, GPR162, FAM86KP, AC004156.1, PTPMT1, EIF5, INTS3, RABL3, ACSS2, IFT122, PLEKHO1, AC006483.2, NSD3, RNU11, BCKDK, TGFBR3L, ECEL1,
ANKRD11, RANBP9, ESYT1, TMEM268, LIMS1, C1orf174, ACYP2, RN7SL105P, CCDC43, MTCL3, IL6ST-DT, EHD4, ACAA1, BIVM, MIR8089, OXA1L-DT, PCGF1, BAIAP2-DT, ENSG00000281348, ENSG00000235159, GTF2B, RN7SL832P, ENSG00000283224, TCF3, AMACR,
RNF182, NOXO1, AC027682.6, NFIB-AS1, ENSG00000171570, COPZ1, AEBP2, SEMA3F, NEK4P2, TNFRSF19, RNU6-1145P, PSMA5, RAB31, USP39, PARS2, RPLP2, ENSG00000266296, CLEC18B, NARS2, AL354919.2, HSPA5-DT, RC3H2, MRC2, MED12, AC008734.2,
CBFB, PATL1-DT, LOC107986277, FLOT1, ASPH, CCNK, MRPS31, SNHG1, CCDC134, SMARCB1, PPP1R14C, RNA5SP19, PRPF8, MIR6790, CACTIN, CPSF3, TXNDC11, PBX4, RFT1, ID3, FBXO9, IFI27L1, ZYX, TYRO3, MIR3913-1,
ACOT13, PPM1E, WNT5B, B3GALT4, ENSG00000229590, PXN, PCM1, LARP7, TRAF4, TSNARE1, VWA5B2, EFR3B, PRPF39-DT, HADH, DDX4, RN7SKP85, MT-TI, LOC105377603, BTBD2, TMTC4, ENSG00000254483, CYB561D2, SRP68, ATP1B2, ENSG00000254333,
SEPTIN1, CEP126, PHF10, SLC30A1, ZNF407, ELAPOR2, SLC30A9, ACVR2B, SHROOM3, IFI44L, DHX8, ENSG00000260742, WDR5, AP1S1, ENSG00000244239, GSTZ1, SPART-AS1, PPID, PKD1L1, COQ6, MRS2, OSBP, POTEA, MIPEPP3, OXR1,
TUBB6, SLF2, ZNF605, AP3S1, AP2S1, RBM18, ZNF583, AC025766.1, TTYH1, ECI1, ENSG00000262583, ENSG00000270830, ZNF37BP, TFPI2, ENSG00000277766, MEMO1P4, ENSG00000259132, ENSG00000255672, CCDC69, AL136985.1, ENSG00000232202, AC003986.2, NFS1, CFAP184, ADGRB3,
BRD2, AC004241.3, SPNS2, ENSG00000279708, DLK1, ZNF548, ATOSB, ATP5PB, IDH3G, LOC100506929, MAP3K2, SMS, CADM1, ATP6V1B2, IPO11, NFE2L2, EIF2B5, ENSG00000260007, ZNF808, LTN1, ENSG00000236333, DNAJC10, ZNF41, ESRP1, FOXJ3,
MED12L, DNAJB11, AC233701.1, PRDM16, POLR3C, RBL2, WDR37, TPM4, ENSG00000235810, ARMC6, ACVR2A, COA6, ADAMTS19, CCT8, LTBP2, SHB, BCS1L, PCNT, LRRC42, ELP2, AANAT, NXPE3, ENSG00000225981, ENSG00000265099, NDUFS8,
PDF, TGFBI, LCDR, PCDH17, ITGA2B, PPAT, MAP1S, ENSG00000188280, ZNF212, LINC00467, NUAK1, ENSA, MIR4479, AGAP2-AS1, USP3, FAM86B3P, SPRYD7, NRXN2, SLC25A17, MTPAP, RN7SL854P, RARS2, TMEFF1, AC004803.1, ARL14EP,
SLC35H1, YTHDC1, ENSG00000231770, DNAJC7, AC106739.1, CHCHD2, CNBD2, ECE1, CIMIP2C, LOC102723834, PHF21A, EXD2, ENSG00000227195, TSKU, AC005332.4, ENSG00000236017, PSMC5, ENSG00000215237, HMGCS1, SLC46A3, ACTA2, AK5, STAT3, KCNQ2, ANKRD13B,
PDK2, HTR1B, SUPV3L1, PRR29-AS1, CCDC47, RTEL1-TNFRSF6B, ENSG00000263020, CEACAM7, ENSG00000203761, CD55, EIF3G, ENSG00000278681, OXSR1, MIR6752, LPCAT1, POLH, ZFPL1, SLC12A5, ENSG00000270385, SDHAP1, PLXNB2, N4BP1, NIFK-AS1, PRKAR2A-AS1, TSPAN33,
SLC24A4, ZZEF1, AC010735.2, AC007953.1, AC100832.2, AL160291.1, RPS12, SNORD58B, SMIM1, MMGT1, EEF2K, RN7SL340P, RAB8A, MICOS10-DT, CERS6, SMPD2, GET1, ACOT2, BMP6, PER1, AC118658.1, ENSG00000182351, SH3GLB1, GOT1-DT, ENSG00000273179,
HNRNPAB, TMEM51-AS1, ARHGAP12, ENSG00000226200, PTH2R, RBBP5, NORAD, STX6, ANGPT1, SLC25A1, HCN3, RGP1, MSANTD2, PPIL3, ENSG00000234571, GSTO1, USP14, AC079336.4, SMG5, ENKUR, ENSG00000270761, GFAP, DBI, ENSG00000250698, HINT2,
ABHD17B, DLEU2, LUM, AC087239.1, POLE4P1, PLA2G6, ENSG00000214369, SRGAP3, SINHCAF, EPHX2, GGH, B4GALT4, SUSD2, IGLV3-21, RCN2, CA5BP1, SATB2, CCT4, BCLAF1, ENSG00000279879, SAMHD1, FBXL9P, ABCC5, NTAQ1, ENSG00000233275,
THAP4, RHPN1-AS1, FMN1, NBPF26, SEC23A, SERTAD1, ENSG00000249421, ANG, AC142472.1, CHMP1B, LEMD1, WDR47, NAE1, LACTB2-AS1, ZNRF2, NHEJ1, PKIB, GDF11, TBCCD1, TRPV4, MDK, ENSG00000236056, TRRAP, AZIN1, CHCHD4,
EHD1, ENSG00000273961, LINC01126, DCLK1, ENSG00000215154, ISLR2, MIR99AHG, TMEM267, TDRKH, AC011939.3, FAM229B, SSH2, DZIP1, TRMT112, ZNF335, CENPI, ZNF146, RPP21, ZFTA, TTI2, P4HA1, TLX1, LRP5L, ELL3, ASPSCR1,
KIN, ETS1, ZFP30, PKP2, XKR9, AC026803.2, AC018635.2, MORC2, SERP1, FAM174C, HMMR, LOC105372441, LRRC27, PLAU, CORO1A, TMEM138, RPS8, EPM2A, GPR19, PRTG, ADGRF1, IDNK, GDA, NOL10, CBR3-AS1,
DR1, NR2C2, EXTL3-AS1, GRHPR, MTERF1, D2HGDH, KEAP1, KCNB1, IMMP1L, CPT2, ENSG00000247324, HCFC2, RNF130, DNAJC18, PTPRM, ENSG00000229228, DNAAF1, RABGAP1, OCIAD2, ZNF573, SYT5, BIRC7, GBA2, NRL, MIR638,
TRIM13, TOM1L1, SLC25A13, ENSG00000229947, INKA1, FXR2, ENSG00000261071, ENSG00000227036, SP1, HOOK2, NKAIN3, RIC8A, HSPB6, CSRP1, TAF6, FEM1C, PPEF1, MDC1, UBE2H, PTPRE, RNF103, MS4A15, TMEM182, NINJ1, CADM2,
VCF1, ENSG00000279259, AL158211.3, AC073263.1, IARS1, FAF1, AP002770.1, EXTL3, ANKHD1-EIF4EBP3, KCNH2, WDSUB1, VPS35L, ORC4, MZF1, LINC01010, APBA3, SPIN1, GRM8, ENSG00000259251, SLC2A4RG, DCDC2C, STMN3, MTO1, SNX31, MGST3,
LINC00945, AOPEP, CD164L2, ENSG00000258655, MYL5, EIF2S1, RN7SL228P, PTGES2-DT, FAM3A, SLC30A3, ZNF331, OAF, COQ8B, CD19, GPR155, ADRA2C, KCNJ4, ENSG00000272772, LOC105374629, HOTAIR, STOX1, MORN3, COPE, POU2AF1, ANKRD17-DT,
TSEN2, LRIG2-DT, ENSG00000245526, ENSG00000229388, OTUB1, SYT14, RPS27, SIM2, MAPK1, GATA3-AS1, ZNF652-AS1, PXT1, ENSG00000233098, KRTAP17-1, PDP1, ENSG00000227028, PTPRD-AS1, C1orf50, C14orf93, PTPRD-DT, DDX23, SETD9, ANKS1A, ENSG00000245910, TENT5C,
RNA5SP40, CNKSR2, GRIK1-AS3, SMIM26, ENSG00000251467, ENSG00000270412, FNDC1-AS1, RBM22, JCAD, NDUFV3, LINC03009, ERCC6, CCDC85A, FASTK, RPLP1, CLEC16A, ENSG00000260608, PLD3, SGSM1, ENSG00000225727, BRD8, EIF2AK2, MIR6821, NHLRC2, KCNN3,
SIDT1, SPRYD4, SDF4, RECQL4, Y_RNA, PLEKHG5, RPL23AP92, LINC01431, KCNIP3, MGC16275, MRPL24, MUC3A, ENSG00000272146, SH3BP2, LETM1, CRTC3-AS1, ZDHHC13, ATP9B, AK2, RBM15, GCLC, OTX1, FARP1, NCBP2-AS1, MARCHF6-DT,
PDXP, ZNF276, TREX2, LINC02107, MRPS17, ATP5MC2, ENSG00000255568, EBP, PELP1, AL157392.3, POLR2H, ADAP1, NAA40, TTYH2, ZNF668, ENSG00000253543, CTNNBL1, ENSG00000283411, DGCR8, OSBPL1A, BLOC1S4, AC078846.1, MAP10, AP000781.1, SMG8,
OTULIN, URGCP, C2CD2L, ENSG00000203414, ENSG00000258376, EHHADH, THAP12P3, COA7, ZNF697, TM2D1, RAB8B, UQCC2, SULF2, CXCL12, SF3A2, GYS1, ARL6IP4, ENSG00000221990, ZNF621, VMAC, ENSG00000172974, ZNF446, HOXB5, AC090844.2, DECR1,
FMR1, SPECC1L, BORCS8, PTMA, PECR, TXLNA, WASL-DT, UBC, ARMC8P1, MIR4512, AC007881.3, ENSG00000212789, IRAK1, GDPD2, KAZALD1, TMCO6, FOXO3, RIMS2, AC007655.1, TPPP, ZSWIM3, PDZRN3, RTKN, ZNF8-DT, KPNB1,
MTX2, HIPK1, ABCC12, POLR2J2, ARHGEF26-AS1, C5orf46, ARF4, DVL1, EIF2AK1, PPP1R13L, ENSG00000268750, BTLA, CRNKL1, CFAP20, CHIT1, FGFRL1, LRFN2, CAPN1-AS1, ENSG00000256725, RN7SK, PITPNM1, Z93930.2, RASA3, ANKRD63, HILPDA-AS1,
AC008940.1, LTB4R, KLHL32, DNAJC28, NRSN2-AS1, MAP3K14, OPN3, RUSF1-DT, MIR4309, CYP4V2, ENSG00000241318, PHF6, BLOC1S5, CSNK1G2, ENSG00000280161, NR2F6, DEPDC5, CD163, IL11, ALDH3B2, CCDC157, AL353801.3, STMN2, SLC25A51, UBTF,
DHRS4-AS1, TRIP11, CUL9, ENSG00000234775, LINC01886, ZNF34, ITPR1-DT, ENSG00000280155, GPRC5B, PDE8A, ARHGEF12, PEMT, SETDB1, PCYT1A, YES1, PTTG1, ENSG00000196605, AMOTL2, LINC02142, LNP1, AGPS, FAM133A, AZIN2, ZNF133, ASB1,
ENSG00000272762, KATNIP, STARD4-AS1, HERPUD1, MAP6D1, SLC44A4, ERI3, DIO3, SACK1D, EDA2R, DCAF13, CILK1, PRELID3A, CMTR1, ARSA, DENND6A, WDR35, NOP10, MRPS34, MYO1F, MICALL1, DENND1B, IGSF8, PLK4, TESC,
LOC124902453, CRIM1-DT, NUP93-DT, VPS13C, ST7L, ENSG00000215572, PPT1, FAM120AOS, DOLK, EPM2AIP1, CMAS, AL583722.2, PPP4R3A, COPRS, GRIK3, AL117335.1, ABHD15, ZBTB47, LYPD1, FAM110C, POU3F3, CRY2, LYAR, GTF3A, OSGEP,
UBAC2, H2AC4, ELP6, MIR6825, ALYREF, CEMIP2, REEP3, SPIRE2, SLA, KIF26B, ALKBH7, P3H2-AS1, ORC3, HIPK3, CAPN2, XYLT2, SMAD6, TIAL1, SNORD12C, ENSG00000243993, SLC25A32, SSC4D, TUBBP11, FBXO41, NPPB,
ENSG00000226954, PPP1R37, SPATA6L, CUL7, UGT8, FADD, PUSL1, AC079447.1, ASPHD2, RPUSD2, B3GALT9, MAP3K1, WTAP, AXL, LINC01694, S100A2, TMEM11-DT, NAA50, CAPN10, KCNN4, ENSG00000232065, ENSG00000253633, ATXN10, H2AC20, SERINC3,
LRWD1, LACTB, CHD9, AP005131.3, TMEM169, TBX3, ENSG00000259370, MCM8-AS1, AP4E1, ESRRG, SRCAP, ENSG00000260908, EIF3M, ENSG00000271137, ENSG00000267352, MTR, IFT81, UICLM, CHMP3, ENSG00000239985, ID2, ENSG00000258653, PIGN, ALDH3B1, FLYWCH1,
ARV1, TLE5, SPATA17, OCLN, CRCP, CAPS2, DRC10, MYO5A, PRRG2, FAM117A, ZFAND2B, STAT6, LYRM9, ITGAE, MCPH1-DT, RPTOR, AC106875.2, TLE2, PEX5, LINC02055, GORASP2, ENSG00000233225, ARAP3, MRPS31P5, ENSG00000253882,
GCNT2, SEMA3G, STK17B, RRM2, TMEM204, POM121, PCNX2, TMEM161A, MAG, UQCR11, MIR130AHG, MEF2C, AC087277.2, H2AC2P, NIF3L1, ADAM5, ZNF10, C22orf39, MCEE, CTPS1, IGSF3, CPSF2, MSL1, ENSG00000259130, SNORD55,
VTA1, DMRT2, TCTN3, C19orf53, PIPOX, C2CD3, ENSG00000269139, MRPS22, VARS1, AC004817.3, USP25, SLC35B1, BBS2, FLNA, RBPMS2, ZNF232, PEDS1, ENSG00000234535, RAB3IP-DT, CNDP2, EPC1, NCBP1, SLC12A9, POU2F1, NGLY1,
ENSG00000237637, NCKIPSD, SMDT1, ENSG00000259171, PEX19, NFKBIB, RUFY1, H2AC15, BHLHE40-AS1, SESN1, AC027644.3, TMEM176B, ENSG00000282502, RNA5SP288, KHDRBS1, STRN3, GCN1, GAB2, AC133550.3, FBXL14, NSA2, PRAG1, HOXD9, H1-9P, TBX10,
PAX6, ELAVL1, ZNF814, AADAT, ERMARD, CIB1, SENP6, TFAP2E, LINC02236, NFKB2, MON1B, ZKSCAN5, CAMSAP2, PAOX, SF3B4, FLII, ABTB2, ERGIC3, DNAJC27-AS1, ENSG00000250825, AC092675.2, CYP39A1, NPHP3-ACAD11, HECW2, SPRING1,
ENSG00000260101, PCNX4, LINC01639, SLIT3, DTX2, HLF, ENSG00000279886, HSPA4L, LOC100507053, WWC3, AC023669.1, MATN1-AS1, TBC1D30, ZNF565, AL138885.2, TEX22, HNRNPH1, PCGF2, NDUFAF2, RGMA, GRHL2, SLC12A4, MIR4764, TCF25, ACVR1C,
ZNF200, AL139412.1, DCP2, C1QTNF6, ENSG00000233328, CENPA, IPMK, RCC1L, FKBP10, AC008686.1, ENSG00000248693, XRCC3, AC005332.1, AC145285.6, KLF11, MRNIP, RBBP7, KLKP1, UBXN11, ENSG00000225938, FAABTP, TIGD6, RBPMS, DHX35, LOC100506271,
ENSG00000232389, ARNT2-DT, IDH3B, DCUN1D4, AC112236.2, RRP8, PIN1, ENSG00000229834, HDHD5-AS1, MIR548A3, PNPLA7, PTPN11, ENSG00000282827, YBX1P7, LRIG2, ENSG00000248591, NFYB, ENSG00000234927, SANBR, TSPAN4, OGFOD3, PQBP1, HRH1, AL137009.1, AC004852.2,
ERMP1, NFIL3, ENSG00000267194, CNTRL, AL121985.1, KMT2E, ENSG00000279766, KATNA1, RPS19, TRAPPC10, ACBD4, PHF3, ENSG00000233871, ENSG00000253549, ENSG00000258674, C12orf60, ENSG00000268729, SLC25A29, RSRP1, DEPDC1, SNAPC1, HTT, ENSG00000257839, TUBGCP4, FOSL2,
KIF16B, BACC1, ZBTB7B, MARS1, TIGD4, MCPH1, CCND2, ACAD11, MIR1208, HR, HLCS, SLC25A22, HEATR4, ENSG00000266036, ITGA7, RICTOR, THSD4, ZNF516-DT, ENSG00000205971, PSMB9, SNX13, RNU4-25P, FGF22, RNU5E-6P, ZNF785,
RPL36P6, LOC124904812, NARS1, MIR4536-1, THNSL1, SRD5A1, TIMM8A, CALB2, FOXN3-AS1, MIR4729, TNRC6B, PRPF18, CCDC78, CCAR2, COQ2, MUS81, DIS3L, CFAP53, BAG2, BCL6, RARRES2, KCNJ5, DNAJA1, PDIA6, COASY,
LINC02310, ENSG00000231187, ENSG00000243022, AQP5-AS1, GID8, CDCA3, AC026202.2, UBQLN1, RAD23A, RNF180, VPS36, CHPF2, LINC01483, DYRK1B, ANKRD24, MPHOSPH8, LINC02282, NAGK, DCDC1, AP001107.2, ABITRAM, ADORA2B, NECTIN1-AS1, ZFP82, AKT3,
AHDC1, SYT1, ENSG00000254244, DENND1A, C3orf62, TUBA4A, RNU6-680P, CIDEB, ITPKC, PLEKHA7, ACTRT3, KRT18P24, CA14, RP9, SCARNA16, ENSG00000259250, HMGA2-AS1, TBX18, RACK1P1, PUM1, CDR2-DT, GBP5, ATXN3, TPM3, C19orf81,
ZNF702P, GLI1, CD82, SNX33, CUL3, CDK20, DEGS1, RIPOR1, KCTD18, COX15, ENSG00000228283, MIR4519, ZFP37, CEP20, ENSG00000282996, RMND1, RILP, AC012615.1, AP003472.2, RABGAP1L-DT, ZNF235, AC010271.2, LRRIQ3, VWA8, TPM2
